Organism: Homo sapiens
Source: miEAA, miRPathDB Reactome mature

microRNAs (19):
hsa-miR-1243, hsa-miR-1268a, hsa-miR-1268b, hsa-miR-139-5p, hsa-miR-140-5p, hsa-miR-143-3p, hsa-miR-181a-5p, hsa-miR-224-5p, hsa-miR-2681-5p, hsa-miR-3654, hsa-miR-378a-3p, hsa-miR-494-3p, hsa-miR-550a-3p, hsa-miR-585-3p, hsa-miR-642b-5p, hsa-miR-6808-3p, hsa-miR-6859-3p, hsa-miR-7973, hsa-miR-9-3p

microRNA set: MAP2K and MAPK activation
